PMC8390679-41467 2021 25186 MOESM5 ESM.xlsx-SOX2-Unnamed 4 SOX2
Homo sapiens, Enrichr library Rummagene transcription factors

Study: PMC8390679
Set type: gene sets mined from supplementary tables of open-access papers
Resource: https://rummagene.com/

Genes (41):
KDM3A, DPYSL5, MYH10, CKMT1A, KIF1A, PHLPP1, ATXN7L2, LARP1B, SUSD3, USP13, MAD2L2, DPPA4, GRB14, TMEM132B, BRINP1, BIK, CKMT1B, ADAM23, ETV1, NNAT, CRIP2, BEND5, SLC27A1, UQCC2, NPAS1,
PXK, JPH4, TUBB2B, FGF8, SLC16A2, GPR19, MSC, SFRP1, PODXL, RRAS2, PARP1, LGI2, PLPP1, FHL1, ARHGAP26, PITPNC1
